Organism: Homo sapiens
Source: ChEA3 tissue library, liver
Content: genes co-expressed with the factor in samples of this tissue

Co-expressed genes (300):
SHPRH, MED13, AC003080.4, BAZ2B, UBN2, AKAP9, FAM228B, RP1-76C18.1, VPS13B, ZNF233, RP11-536C10.3, BRWD1, ADAMTSL3, C6orf163, GOLGB1, PHF3, NF1, RP11-188C12.2, NANOGP4, BRD10, NPAP1, ZNF510, TAS2R30, MLANA, RP11-767N6.2,
KIAA1328, NIPBL, MAGI3, MRTFB, KMT2C, RP11-162G10.1, CCDC30, SETD2, RALGAPA1, RP11-203I2.2, ATXN7, CCDC144BP, AFG2A, HEATR5B, DDX3P1, RAPGEF6, INTU, CCDC144A, RPS2P44, RP11-484D2.3, ZNF441, AURKAP1, BLTP1, ANKRD17, OMG,
RC3H1, SPINK9, DMXL1, SMARCE1P1, SETX, INO80D, BMP2KL, HSPE1P19, TAS2R18P, AC008565.1, METTL8, QRSL1P3, BDP1, ZNF621, ZNF471, MAB21L3, NOPCHAP1, KCNS2, ZNF507, CHD9, SNX13, AC079807.3, ZNF225, TIGD1, NDUFA8P1,
ERCC6L2, USF3, TBCK, KDM4C, BIRC6, POU5F2, LCLAT1, RP11-254B13.4, RP11-157K17.5, RPL7L1P10, MCM9, COX5BP3, NPIPB9, CCDC125, NCOA2, CLASP2, RP11-8L18.2, TOPORS, AGO3, FAM185BP, HIVEP1, POLHP1, CDK13, RP11-677N16.1, RP11-274B21.1,
FABP5P5, GGNBP1, ATAD2B, RP11-220I1.4, UBR3, UTRN, ZNF407, PRSS48, ANKAR, LATS1, PCM1, VPS13A, LRRTM2, SPATA31G1, FRK, AL023806.1, TYW5, RP11-15J10.8, KB-1205A7.1, CTD-2560C21.1, ILF2P1, MKRN5P, RICTOR, DDI2, ZNF445,
RP11-176H8.1, BPTF, ZBTB20, ZNF292, RPL7P14, GS1-124K5.2, TRAF6, FGF13, DDX50P1, RP11-484L7.2, ZSCAN30, TPM3P7, RP11-927P21.12, RP11-216N14.7, TBC1D32, NBEAL1, NR2C2, NKTR, TMEM182, XRN1, RP11-403E24.1, ATF7IP, TOGARAM1, RP11-47I22.4, PGM5P2,
LPP, RP11-456P18.2, NFAT5, RP1-37M3.8, PMS2P9, EBLN2, REV3L, EPC2, RP11-9J18.1, GPR75, RAB11FIP1P1, ANKRD36, UNC80, GCC2, ZNF644, RP11-83A24.1, NEK10, RP11-332O19.2, YBX1P8, ASTN2, RP11-925D8.3, AC092881.1, RP11-329J18.4, CTD-2554C21.2, METTL21AP1,
MBD5, ADAM32, FSIP2, TRIM33, NSRP1P1, RP11-1264N5.1, ALMS1, RPL36AP33, RP11-144C15.1, RPS3P2, C2orf81, BRAF, ZNF708, MTND1P32, RP11-526A4.1, KMT2A, MAK, RP11-430H12.2, RP11-72B4.2, MKLN1, KLHL2P1, BRD7P4, TRMT13, ZNF484, SLC60A2,
SMG1P4, RP11-1113L8.6, RP11-311B14.1, STK33, RP3-399J4.4, OTUD4, ZNF562, CTC-287O8.1, RGPD8, SREK1, MTCO1P1, TTC21B, TAS2R15P, GRAMD4P3, RP11-123N4.4, AC073109.2, RP11-392O18.2, RPS12P27, NPM1P11, PLEKHM3, GLB1L3, NRBF2P5, APOL4, CHD7, CCDC122,
NOP56P3, RPL35AP23, CTD-2265D6.2, RP11-619A10.1, ZZZ3, MTCYBP23, RP11-454F8.2, PRR14L, RPS6KB1, KCTD9P5, PPM1D, HMGB3P9, RBM12B, YTHDC2, AC104978.1, RLIMP1, RP11-330C7.3, CACNB4, ZNF519, POTEC, RP11-272L13.4, CTD-2339M3.1, GCNT1P3, RBAK, KIAA1958,
RBM28, ZNF493, STK3, RP11-44D5.1, ASXL2, SKINT1L, AC008072.1, ZBED6, AC104058.1, SF3A3P1, RBM33, RPL12P16, RPL31P20, ZNF37BP, DDX18P5, BTBD18, RP11-277I20.2, RP11-271K11.5, ARHGAP35, SUMO2P8, NEK1, SPDYE16, AVL9, GOLGA4, KANSL1L,
RIF1, RPAP2, ERVFRD-1, RP11-108A14.2, ZNF808, CCDC66, FYTTD1P1, AP004289.2, TUBB4BP2, RP11-95J11.1, SULT1B1, RP11-351O1.4, AC003989.4, OR2A3P, USP34, PRDM2, RP11-277I20.3, RP11-1060J15.3, AIG1P1, ARID2, RP11-443F16.1, BCAS3, PHC3, RPS20P15, AC004980.10

Transcription factor: ZNF782 (zinc finger protein 782)
